Organism: Homo sapiens
Source: miEAA, TAM Function precursor

microRNAs (11):
- hsa-mir-142
- hsa-mir-509-1
- hsa-mir-34a
- hsa-mir-125a
- hsa-mir-152
- hsa-mir-137
- hsa-mir-509-2
- hsa-mir-200b
- hsa-mir-509-3
- hsa-mir-200a
- hsa-mir-146a

microRNA set: Cell Migration
